Organism: Bos taurus
Source: Gene Ontology annotations
Aspect: molecular function
Evidence codes: IEA electronic annotation; ISS sequence or structural similarity

Genes annotated directly (3):
- SLC38A9 (solute carrier family 38 member 9): enables, IEA
- SLC43A1 (solute carrier family 43 member 1): enables, IEA
- SLC43A2 (solute carrier family 43 member 2): enables, IEA; ISS

GO term: L-leucine transmembrane transporter activity
Enables the transfer of L-leucine from one side of a membrane to the other. L-leucine is 2-amino-4-methylpentanoic acid.
Identifier: GO:0015190
Parent terms: is a neutral L-amino acid transmembrane transporter activity; is a L-amino acid transmembrane transporter activity; is a branched-chain amino acid transmembrane transporter activity
